Gene group: GET4-GET5 transmembrane domain recognition complex subunits
Species: Homo sapiens
Database: HGNC gene groups
Description: In yeast, Get4 and Get5 escort tail-anchored proteins to Get3. In mammals, BAG6, (which lacks a yeast equivalent) is additionally required to enable an otherwise similar TA protein transfer process. References: PMID:20696390, PMID:30635083.
Identifier: HGNC group 1914
Parent terms: subgroup of Guided entry of tail-anchored proteins associated factors
Child terms with annotated genes: BAG6 complex (3)

Members (4):
SGTA, GET4, GET3, UBL4A

Further genes annotated to more specific terms (1):
- BAG6 (BAG cochaperone 6)
